Iron uptake and transport
Homo sapiens, Harmonizome dataset Reactome Pathways 2014

Link: http://www.reactome.org/PathwayBrowser/#/R-HSA-917937
Set type: pathway

Genes (43):
ABCG2, ATP6AP1, ATP6V0A1, ATP6V0A2, ATP6V0A4, ATP6V0B, ATP6V0C, ATP6V0D1, ATP6V0D2, ATP6V0E1, ATP6V0E2, ATP6V1A, ATP6V1B1, ATP6V1B2, ATP6V1C1, ATP6V1C2, ATP6V1D, ATP6V1E1, ATP6V1E2, ATP6V1F, ATP6V1G1, ATP6V1G2, ATP6V1G3, ATP6V1H, CP,
CYBRD1, FLVCR1, FTH1, FTL, HEPH, HMOX1, HMOX2, LCN2, MCOLN1, SLC11A2, SLC22A17, SLC40A1, SLC46A1, STEAP2, STEAP3, TCIRG1, TF, TFRC
